4-aminobenzoate biosynthetic process
Pseudomonas aeruginosa PAO1, Gene Ontology annotations

The chemical reactions and pathways resulting in the formation of 4-aminobenzoate, an intermediate in the synthesis of folic acid, a compound which some organisms, e.g. prokaryotes, eukaryotic microbes, and plants, can synthesize de novo. Others, notably mammals, cannot. In yeast, it is present as a factor in the B complex of vitamins.

Identifier: GO:0008153
Synonyms: 4-aminobenzoic acid biosynthesis; 4-aminobenzoic acid biosynthetic process; p-aminobenzoic acid biosynthesis; p-aminobenzoic acid biosynthetic process; PABA biosynthesis; PABA biosynthetic process
Parent terms: is a amino acid biosynthetic process; is a aromatic amino acid biosynthetic process; is a benzene-containing compound metabolic process; is a monocarboxylic acid biosynthetic process
Aspect: biological process
Evidence codes: IBA biological aspect of ancestor; IEA electronic annotation

Genes annotated directly (1):
- pabC (4-amino-4-deoxychorismate lyase): involved in, IBA; IEA
